# detoxification of mercury ion

Organism: Homo sapiens
Source: Gene Ontology annotations
Aspect: biological process
Evidence codes: IEA electronic annotation

Any process that reduce or remove the toxicity of mercuric ion. These include transport of mercury away from sensitive areas and to compartments or complexes whose purpose is sequestration of mercury ion and/or reduction of mercury ion (Hg[II]) to metallic mercury (Hg[0]).

Genes annotated directly (1):
- PARK7 (Parkinsonism associated deglycase): involved in, IEA

Further genes annotated to more specific terms (1):
SLC39A8

Identifier: GO:0050787
Parent terms: is a detoxification of inorganic compound; part of response to mercury ion
Child terms with annotated genes: mercury ion transport (1)
